Organism: Homo sapiens
Source: Probes & Drugs

Targets (6):
- ECE1 (endothelin converting enzyme 1): biochemical pActivity 8.1
- LTA4H (leukotriene A4 hydrolase): inhibitor; biochemical pActivity 8.0
- ANPEP (alanyl aminopeptidase, membrane): inhibitor; biochemical pActivity 5.16
- MME (membrane metalloendopeptidase): inhibitor; biochemical pActivity 8.77
- ENPEP (glutamyl aminopeptidase): inhibitor
- NPTXR (neuronal pentraxin receptor): biochemical pActivity 8.52

Compound: KELATORPHAN
